Structure: SAAVR
Species: Caenorhabditis elegans
Database: Alliance of Genome Resources curated wild-type expression
Description: Ring interneuron, anteriorly projecting process that runs sublaterally
Identifier: WBbt:0005001
Parent terms: is a lateral ganglion right neuron; is a SAA; is a head neuron

Genes expressed here (42):
- zfh-2 (Zinc Finger and Homeobox;Zinc finger homeobox protein 4;Zinc finger protein): (L4 larva Ce, expression assay) PMID:32814896
- ceh-74 (Homeobox domain-containing protein): (L4 larva Ce, in situ reporter) PMID:32814896
- ceh-30 (Homeobox protein ceh-30): (L4 larva Ce, in situ reporter) PMID:32814896
- knl-1 (Outer kinetochore KNL1 complex subunit knl-1): (Nematoda Life Stage, expression assay) PMID:38656792
- lim-4 (LIM/homeobox protein lim-4): (L4 larva Ce, in situ reporter) PMID:32814896; (Nematoda Life Stage, in situ reporter) PMID:10421632; 1 more
- ceh-21 (Homeobox protein ceh-21): (L4 larva Ce, in situ reporter) PMID:32814896
- ceh-41 (Homeobox domain-containing protein): (L4 larva Ce, in situ reporter) PMID:32814896
- flp-7 (TPMQRSSMVRF-amide 2): (Nematoda Life Stage, in situ reporter) PMID:15236235; (Nematoda Life Stage, in situ reporter) PMID:33378642
- lgc-52 (Ligand-gated ion channel 50): (Nematoda Life Stage, in situ reporter) PMID:34388373
- ceh-100 (Homeobox domain-containing protein): (L4 larva Ce, expression assay) PMID:32814896
- pdf-1 (Pigment dispersing factor homolog pdf-1): (Nematoda Life Stage, in situ reporter) PMID:23143519; (Nematoda Life Stage, in situ reporter) PMID:33378642
- ndc-80 (Kinetochore protein ndc-80): (Nematoda Life Stage, expression assay) PMID:38656792
- ceh-44 (Homeobox protein cut-like ceh-44): (L4 larva Ce, expression assay) PMID:32814896
- unc-8 (Degenerin unc-8): (Nematoda Life Stage, in situ reporter) PMID:33378642
- ceh-82 (Homeobox domain-containing protein): (L4 larva Ce, in situ reporter) PMID:32814896
- glr-4 (GLutamate Receptor family (AMPA)): (Nematoda Life Stage, in situ reporter) PMID:33378642; (Nematoda Life Stage, in situ reporter) PMID:11222641
- ceh-88 (Homeobox domain-containing protein): (L4 larva Ce, in situ reporter) PMID:32814896
- C15C8.4 (Alpha-2-macroglobulin RAP C-terminal domain-containing protein): (Nematoda Life Stage, in situ reporter) PMID:33378642
- acc-1 (Acetylcholine-gated chloride channel subunit acc-1;Ligand-gated ion channel 50): (Nematoda Life Stage, in situ reporter) PMID:26705699
- srh-15 (Serpentine Receptor, class H): (Nematoda Life Stage, in situ reporter) PMID:33378642
- nlp-49 (Neuropeptide-Like Protein): (Nematoda Life Stage, in situ reporter) PMID:30201834
- sox-3 (Transcription factor sox-3): (Nematoda Life Stage, RNA in situ) PMID:26153233
- gcy-2 (pseudo): (Nematoda Life Stage, in situ reporter) PMID:33378642
- ceh-58 (Homeobox domain-containing protein): (L4 larva Ce, expression assay) PMID:32814896
- ceh-38 (Homeobox protein ceh-38;One cut domain family member): (L4 larva Ce, in situ reporter) PMID:32814896
- lad-2 (Ig-like domain-containing protein;Neuroglian): (Nematoda Life Stage, in situ reporter) PMID:18195110; (Nematoda Life Stage, in situ reporter) PMID:33378642; 1 more
- srx-3 (7TM GPCR serpentine receptor class x (Srx) domain-containing protein): (Nematoda Life Stage, in situ reporter) PMID:29293491
- vab-3 (Paired box protein 6 homolog): (L4 larva Ce, in situ reporter) PMID:32814896
- ceh-39 (Homeobox protein ceh-39): (L4 larva Ce, in situ reporter) PMID:32814896
- lin-41 (Protein lin-41): (Nematoda Life Stage, expression assay) PMID:35622497
- rig-5 (Ig-like domain-containing protein): (Nematoda Life Stage, in situ reporter) PMID:19341471
- ceh-48 (One cut domain family member): (L4 larva Ce, in situ reporter) PMID:32814896
- unc-17 (Vesicular acetylcholine transporter unc-17): (Nematoda Life Stage, in situ reporter) PMID:26705699
- acr-15 (Acetylcholine receptor subunit alpha-type acr-15): (Nematoda Life Stage, in situ reporter) PMID:17081982
- rig-6 (Contactin rig-6): (Nematoda Life Stage, in situ reporter) PMID:19341471
- unc-42 (Homeobox protein unc-42): (L4 larva Ce, expression assay) PMID:32814896; (Nematoda Life Stage, immunohistochemistry) PMID:10207148; 2 more
- ceh-9 (Homeobox protein ceh-9): (L4 larva Ce, in situ reporter) PMID:32814896; (Nematoda Life Stage, in situ reporter) PMID:33378642
- ceh-18 (Homeobox protein ceh-18;POU domain protein): (L4 larva Ce, in situ reporter) PMID:32814896
- grk-2 (G protein-coupled receptor kinase 2): (Nematoda Life Stage, in situ reporter) PMID:28968387
- acr-2 (Acetylcholine receptor subunit beta-type acr-2): (Nematoda Life Stage, in situ reporter) PMID:33378642
- flp-12 (FMRF-Like Peptide): (Nematoda Life Stage, in situ reporter) PMID:15236235
- ceh-89 (Homeodomain-only protein): (L4 larva Ce, expression assay) PMID:32814896
